apoptotic process involved in embryonic digit morphogenesis
Homo sapiens, miEAA, miRPathDB GO Biological process mature

microRNAs (4):
- hsa-miR-148a-3p
- hsa-miR-181a-5p
- hsa-miR-214-3p
- hsa-miR-34a-5p
